# GO0009790 embryo development

Organism: Homo sapiens
Source: miEAA, miRWalk GO mature

microRNAs (131):
- hsa-let-7a-5p
- hsa-let-7b-5p
- hsa-let-7c-5p
- hsa-let-7d-5p
- hsa-let-7e-5p
- hsa-miR-1-3p
- hsa-miR-100-5p
- hsa-miR-106a-5p
- hsa-miR-106b-3p
- hsa-miR-106b-5p
- hsa-miR-10a-3p
- hsa-miR-10a-5p
- hsa-miR-122-5p
- hsa-miR-1226-3p
- hsa-miR-1229-3p
- hsa-miR-124-3p
- hsa-miR-125a-5p
- hsa-miR-125b-2-3p
- hsa-miR-125b-5p
- hsa-miR-1260b
- hsa-miR-1296-5p
- hsa-miR-1301-3p
- hsa-miR-130b-3p
- hsa-miR-132-3p
- hsa-miR-134-5p
- hsa-miR-138-5p
- hsa-miR-141-3p
- hsa-miR-145-5p
- hsa-miR-146a-5p
- hsa-miR-148a-3p
- hsa-miR-148b-3p
- hsa-miR-149-5p
- hsa-miR-151a-5p
- hsa-miR-153-3p
- hsa-miR-155-5p
- hsa-miR-15a-5p
- hsa-miR-15b-5p
- hsa-miR-16-5p
- hsa-miR-17-5p
- hsa-miR-181a-3p
- hsa-miR-181c-5p
- hsa-miR-182-5p
- hsa-miR-183-5p
- hsa-miR-186-3p
- hsa-miR-186-5p
- hsa-miR-188-5p
- hsa-miR-18a-3p
- hsa-miR-18a-5p
- hsa-miR-192-5p
- hsa-miR-193a-3p
- hsa-miR-193b-3p
- hsa-miR-195-5p
- hsa-miR-196a-5p
- hsa-miR-196b-5p
- hsa-miR-197-3p
- hsa-miR-199a-3p
- hsa-miR-199a-5p
- hsa-miR-19a-3p
- hsa-miR-200c-3p
- hsa-miR-204-5p
- hsa-miR-20a-5p
- hsa-miR-21-5p
- hsa-miR-212-3p
- hsa-miR-214-3p
- hsa-miR-215-5p
- hsa-miR-218-5p
- hsa-miR-22-3p
- hsa-miR-221-3p
- hsa-miR-222-3p
- hsa-miR-223-3p
- hsa-miR-23a-3p
- hsa-miR-23b-3p
- hsa-miR-24-3p
- hsa-miR-26a-5p
- hsa-miR-26b-5p
- hsa-miR-27a-3p
- hsa-miR-29a-3p
- hsa-miR-29c-3p
- hsa-miR-29c-5p
- hsa-miR-30a-5p
- hsa-miR-30c-5p
- hsa-miR-30d-5p
- hsa-miR-30e-5p
- hsa-mir-31
- hsa-miR-31-3p
- hsa-miR-31-5p
- hsa-miR-32-5p
- hsa-miR-320a-3p
- hsa-miR-320b
- hsa-miR-324-5p
- hsa-miR-328-3p
- hsa-miR-331-3p
- hsa-miR-335-5p
- hsa-miR-33a-5p
- hsa-miR-346
- hsa-miR-34a-5p
- hsa-miR-34b-3p
- hsa-miR-34c-5p
- hsa-miR-361-5p
- hsa-miR-363-3p
- hsa-miR-365a-3p
- hsa-miR-373-3p
- hsa-miR-374b-5p
- hsa-miR-375-3p
- hsa-miR-378a-5p
- hsa-miR-423-3p
- hsa-miR-424-5p
- hsa-miR-425-3p
- hsa-miR-425-5p
- hsa-miR-451a
- hsa-miR-455-3p
- hsa-miR-484
- hsa-miR-499a-5p
- hsa-miR-500a-3p
- hsa-miR-550a-3p
- hsa-miR-574-5p
- hsa-miR-615-3p
- hsa-miR-633
- hsa-miR-7-5p
- hsa-miR-744-5p
- hsa-miR-760
- hsa-miR-769-5p
- hsa-miR-802
- hsa-miR-877-3p
- hsa-miR-9-5p
- hsa-miR-92a-3p
- hsa-miR-92b-3p
- hsa-miR-93-5p
- hsa-miR-96-5p
- hsa-miR-98-5p
- hsa-miR-99a-5p
